microRNA set: myotube cell development
Species: Mus musculus
Database: miEAA, miRPathDB GO Biological process mature

microRNAs (1):
- mmu-miR-2861
